Organism: Homo sapiens
Source: Enrichr library HuBMAP ASCTplusB augmented 2022
Set type: marker genes of a cell type
Resource: https://hubmapconsortium.github.io/ccf-asct-reporter/

Genes (104):
CD3E, CXorf65, GRAP2, PYHIN1, LCK, ZNF831, ATXN7L3, LSM14B, DUSP16, PLCG1, KLRC4-KLRK1, CPEB3, PBX2, CR2, CD96, CD8B, CD5, TBX21, BCL11B, DTHD1, IL2RB, SLC45A4, FCRL3, TRAPPC10, CD247,
JAZF1, LMTK2, GZMA, TRDC, INO80B, TMEM63B, GZMH, TCF20, FCGR3A, PPP3R1, TADA2B, SLAMF1, MS4A1, CTD-2207O23.3, CD3D, KAT2B, AQP3, GZMM, EHBP1L1, GZMK, HIRA, CD8A, BLK, BRPF3, KDM7A,
DNAJB2, KLRB1, SPOCK2, SFMBT1, SIRPG, TCF7, RASGRP1, RASGRF2, GNLY, ICOS, CAMK4, RNF169, GRK5, TRAC, ITK, LEF1, SLC25A25, THEMIS, CHMP4B, TRGV4, FOXO4, TRBC1, GIMAP5, UBASH3A, KLRF1,
TRAT1, IL7R, NELL2, CD6, TAF5L, SIT1, SH2D1A, EOMES, IL32, GZMB, S1PR1, PRF1, S1PR5, IGHV4-34, CTLA4, FCRL6, CD7, JAKMIP1, SH2D2A, ZAP70, GPR174, PBX4, CBX7, CD2, PVRIG,
RORA, BCL2L11, ORMDL3, LAX1

Set: CD8 naive - Bone Marrow
